Organism: Homo sapiens
Source: Harmonizome dataset TISSUES Text-mining Tissue Protein Expression Evidence Scores
Set type: tissue
Association: protein-tissue associations from automated text-mining of biomedical literature
Measurement: association by text-mining

Genes (490):
IVL FLG CCL17 KRT10 TP53 KRT1 LORICRIN JUN CASP3 TGFB1 HRAS IL1A EGFR MMP1 KRT14 PTGS2 TNF CDH1 PARP1 AKT1 CCL22 CXCL8 MMP9 DSP AHR
DSG3 CDKN1A CAMP KEAP1 CYP1A1 FOS IL1B CCND1 TGM1 CASP8 TRAPPC8 F2RL1 FGF7 LCE3A ICAM1 KRT6A KRT16 BAX EIF4A2 BCL2L1 MAPK8 TRPV3 JUP MMP2 FOSL1
ASB6 IL18 CAT SOD2 HS2ST1 LGI3 TNFSF10 STAT1 RTKN2 CASP9 MICOS13 FERMT2 NIBAN2 ANXA5 HMOX1 FERMT1 MMP13 PLG ATRAID SMOC1 MMP19 IGFL1 FN1 GCLC SMAD3
S100A8 RHBDL2 A2ML1 CRABP2 DSG1 CSTA CYP1B1 SMOC2 DDX60 PLAU CCL27 DEFB4A RARS1 BPIFB2 SRC JUNB KRT5 CDC25C CDK2 MTFP1 IL6 SERPINB2 MMP10 FASLG KRT6B
STAT3 NFKBIA SMAD2 LCE3B CDKN2A COL17A1 KAT5 DEFB103B S100A2 PKP3 KLF16 RPL10AP3 PPARD GJB5 IFNE ITGB1 SKI LCE3C TERT ESF1 S100A7 MAPK14 CYP24A1 TGFB2 CSF2
CPSF4 GPX1 CDK6 TRPV1 CCL26 S100A11 S100A9 TFDP3 SUMO3 TFAP2A MATN2 SMAD7 CDK2AP2 HACL2 SIK1 KRT17 RAC3 NAT1 RAC1 VDR ENDOG CDK4 SUMO2 DEFB1 MC1R
POLR1A HAS2 HYAL3 SERPINB13 ZHX2 JAK2 HSPA4 H2AX STAT6 MYBL2 GPX5 GPX4 PCNA FADD CALML5 P2RY2 ALOX15B DSG2 KRT72 CDC42 SERPINB1 CYP4F11 CARD17P TLR2 AKR1C2
HBEGF CCL5 COL7A1 CINP RELA CYP4F8 AQP3 IL22 GLIS1 EGR1 KCNK9 CYFIP2 MST1 CADM2 NIPBL UBA2 HAS3 RB1 RBP2 IL4 USP15 PSME4 HGF NID2 PPL
RAB37 GLI1 CCL13 VEGFA CXCL10 PTPN1 MMP28 FGF10 EXTL2 UBE2M DEFB103A IGFBP3 IL10 TMC8 PDCD4 PKP1 PTAFR TYR CHEK1 IPO8 WDR62 GJB3 RANBP2 SAE1 PDCD11
JUND TOP1 ELAVL1 RGPD1 TRPV4 PSMD14 HIF1A MAPK3 PTK6 P2RY11 PPAN-P2RY11 TIMP1 TGFBR2 ASTL ITGA6 SASH1 ADSL RPS6KA2 HRK PRDX5 RAD54B CCL2 CYP26A1 NFE2 PPARG
RMDN3 PPIG KRT81 MAGOH SIRT1 ERO1A ARHGEF7 PTHLH IL31 MAGEB2 FGFR2 IER2 APLF MATN4 TNFRSF17 PPARA RPL10A F8A2 TNFSF18 F8A1 MMP21 PTGS1 CSF2RB SLC25A3 DECR1
ACIN1 FOXN3 ERF CYP26C1 NFE2L1 MAGOHB HDAC1 MIR363 S100A6 TLR4 SOCS1 TLR1 STRAP CCL20 LOXL2 CAPZB MIR184 CREB1 IL1R2 IL18BP IRAG1 KRT31 MITF DNMT1 KNG1
ALDOA PSIP1 KRT9 GJA1 HOPX ODC1 MTOR ANK1 ALDH3A1 AKR1C3 HRH4 HPGD PXN GLCE ATM CXCR2 MDM2 MMP14 USF1 AREG CHKA BIRC5 PCLAF PIK3R3 CCL24
GCLM KRT86 AGO2 SSH1 POFUT1 MMP7 ACSL5 NFE2L2 PPM1A SORBS2 PCYT1B IGF1 CYP2S1 PDE4C CTSB TRAF1 PTPRK PAK1 NQO1 HTN1 SP1 DNMT3A IFI44 GJB6 HMGCR
C1QTNF12 P2RY6 TNFSF13 RAPGEF1 MIR212 KRTAP11-1 ECI1 MMP3 SYPL1 TRPV2 GJC3 RANGAP1 PTK2 HBP1 ID2 RNASE7 IKBKB SPG7 CANX CLEC4E TRADD CDK2AP1 SYNPR NDUFA13 CERT1
XYLT2 SIVA1 MAL2 HSF1 XRCC6 TIAM1 ELANE FKBP7 FKBP9 GJB2 SERPINB6 CLK1 BLMH MUC17 PPIF BIRC3 GAS2 NFKB1 MIR107 ARHGEF16 MAP3K1 MIR145 TNFRSF18 ACSL1 STS
BAG1 PLIN2 DHODH NR4A2 ATP2A2 SULT1E1 ACO1 CD276 PRDX1 CAPN2 CDC25A E2F1 AQP2 CTSH GSTA4 FAAH GREM2 GSR NPM1 KLK1 RNGTT CSTB CDH2 DPT NOS2
LHB GSTA3 HBA1 GSTA2 GSTA1 HBA2 CAST CDK5 GATA3 ACO2 NPS NGF UGT1A3 BNC1 TAC1 UGT1A7 PRDX2 MIR21 TGM5 AKR1C1 UGT1A10 UGT1A8 UGT1A5 UGT1A4 KRT2
COL3A1 GAB1 NR1H3 PNPO ABCA7 RAB13 UGT1A9 PLCH2 STIL DBP SENP1 DIABLO IFNL2 SPTLC1 ZNF217 HDAC9 CLEC6A NFKBIE HNRNPD NOXA1 PLD2 PIAS2 UNG NR1H2 STRA6
SYVN1 TMC6 FGFBP1 PLA2G10 H1-2 MIRLET7C TYRP1 RCHY1 SPTLC2 HMGA2 TNFRSF13B DUSP4 VDAC2 CSN1S1 TIMP3

Set: keratinocyte cell line
